# GOBP_SHORT_TERM_SYNAPTIC_POTENTIATION

Organism: Homo sapiens
Source: MSigDB 2026.2.Hs, GO biological process

short-term synaptic potentiation

Members (5):
- CHRD (chordin)
- ELOVL4 (ELOVL fatty acid elongase 4)
- NOG (noggin)
- PRRT2 (proline rich transmembrane protein 2)
- SYT7 (synaptotagmin 7)

Exact source: GO:1990926
